# mitotic spindle astral microtubule

Organism: Homo sapiens
Source: Gene Ontology annotations
Aspect: cellular component
Evidence codes: IBA biological aspect of ancestor; IDA direct assay; IEA electronic annotation

Any of the mitotic spindle microtubules that radiate in all directions from the spindle poles and are thought to contribute to the forces that separate the poles and position them in relation to the rest of the cell.

Genes annotated directly (5):
- CCSAP (centriole, cilia and spindle associated protein): located in, IDA PMID:26562023
- DYNLT3 (dynein light chain Tctex-type 3): located in, IEA
- KIF18A (kinesin family member 18A): is active in, IBA
- KIF18B (kinesin family member 18B): is active in, IBA
- NUMA1 (nuclear mitotic apparatus protein 1): located in, IDA PMID:10811826; IDA PMID:12445386; IDA PMID:1541636; IDA PMID:24996901; 1 more

Further genes annotated to more specific terms (3):
MAPRE1, MAPRE3, MISP

Identifier: GO:0061673
Parent terms: is a astral microtubule; part of mitotic spindle
Child terms with annotated genes: mitotic spindle astral microtubule end (3)
